GO0042438 melanin biosynthetic process
Mus musculus, miEAA, miRWalk GO mature

microRNAs (5):
mmu-miR-9-5p, mmu-miR-181a-5p, mmu-miR-340-5p, mmu-miR-15a-5p, mmu-miR-758-3p
